Organism: Caenorhabditis elegans
Source: Alliance of Genome Resources disease annotations
Evidence codes: IEA electronic annotation

Associated genes (5):
- hmp-2 (Armadillo/beta-catenin-like repeat protein;Beta-catenin-like protein hmp-2): implicated via orthology, IEA based on Jup (Mmu)
- ifa-1 (Intermediate filament protein A;Intermediate filament protein ifa-1): implicated via orthology, IEA based on Krt1 (Mmu)
- ifa-3 (Intermediate filament protein ifa-3): implicated via orthology, IEA based on Krt1 (Mmu)
- ifb-2 (Intermediate filament protein ifb-2): implicated via orthology, IEA based on Krt1 (Mmu)
- mua-6 (Intermediate filament protein ifa-2): implicated via orthology, IEA based on Krt1 (Mmu)

Disease: epidermolytic hyperkeratosis
An ichthyosis that is characterized by generalized erythema, skin blisters and skin fragility, manifested at birth.
Identifier: DOID:4603
Synonyms: BCIE; BIE; bullous congenital ichthyosiform erythroderma; bullous erythroderma ichthyosiforme; bullous erythroderma ichthyosiformis congenita of Brocq; bullous ichthyosiform erythroderma
Parent terms: is a ichthyosis; is a Genetic Skin Diseases
